# Congenital Myopathy with Neuropathy and Deafness

Organism: Homo sapiens
Source: Rat Genome Database disease ontology annotations
Evidence codes: IAGP association of genotype and phenotype

Genes annotated directly (1):
- SPTBN4 (spectrin beta, non-erythrocytic 4): IAGP from ClinVar; IAGP from OMIM; IAGP from ClinVar PMID:25741868; 2 more

Identifier: DOID:9007907
Synonyms: CMND; congenital myopathy, neuropathy, and deafness; NEURODEVELOPMENTAL DISORDER WITH HYPOTONIA, NEUROPATHY, AND DEAFNESS
Parent terms: is a muscular disease; is a peripheral nervous system disease; is a Deafness
